Organism: Caenorhabditis elegans
Source: WormEnrichr library GO Cellular Component GeneRIF Predicted zscore
Set type: genes predicted for the term from their co-expression with genes already linked to it

Genes (200):
afd-1, agr-1, ain-1, ain-2, alg-1, apb-1, apl-1, atf-6, B0286.1, bed-2, bet-1, bet-2, C05A9.2, C05D9.7, C05E11.3, C06A5.3, C06B8.7, C16H3.3, C33D9.5, C33D9.6, C34F6.9, C52B9.8, cam-1, casc-3, cbp-1,
cdc-14, cec-1, ced-11, ceh-16, ceh-20, ceh-27, cey-1, chd-3, chd-7, chts-1, cki-1, cnk-1, cnt-2, crb-1, csk-1, csnk-1, cst-1, cwn-2, daf-19, ddr-2, dgn-1, din-1, dip-2, dlg-1, dpy-21,
dpy-22, dpy-27, dyf-7, ebax-1, EEED8.2, efn-4, egl-27, egl-30, elt-1, epc-1, epn-1, exc-4, eya-1, F07C6.4, F09C8.2, F13C5.2, F14B4.1, F20C5.6, F26F12.3, F33E2.5, F35D2.3, F41H10.3, F43G6.4, F52G3.1, F52H2.1,
F53B3.5, F57A8.1, F57G12.1, F58H1.5, fbxo-11.2, flcn-1, gei-4, gldi-4, grdn-1, ham-2, hbl-1, hmp-1, hmr-1, hpk-1, hrpr-1, ifg-1, igcm-3, irx-1, jmjd-3.1, K01A2.4, K04B12.2, K09F5.6, K10C3.4, kal-1, kin-19,
lat-1, ldb-1, let-19, let-418, let-502, let-526, let-711, lgl-1, lin-23, lin-36, lin-40, lin-66, lit-1, lron-11, lsy-12, mab-20, magu-2, max-2, mbk-2, mel-11, mig-22, mig-38, mix-1, mnp-1, mrck-1,
ncx-3, nlr-1, nosr-1, nova-1, npp-7, nra-3, nsy-1, pab-2, pac-1, pbrm-1, pdzd-8, pha-4, pis-1, pop-1, pptr-1, pqn-20, pqn-41, pqn-59, pqn-80, pqn-87, pros-1, ptp-3, pxd-1, pxf-1, pygo-1,
R148.5, rbm-26, rho-1, rin-1, sam-10, sax-3, sax-7, scc-3, sdn-1, sel-5, set-16, set-19, skr-21, smp-1, snrp-200, spat-3, spc-1, spk-1, src-1, sup-26, sup-37, swsn-3, swsn-4, swsn-7, syd-2,
syg-2, T02E9.5, T09B4.5, T28F4.1, tam-1, tcl-2, tol-1, tres-1, unc-40, unc-6, unc-70, unc-84, usp-48, vab-1, vab-23, vab-3, vbh-1, W06H8.6, wnk-1, wrm-1, wwp-1, Y49A10A.2, Y50D7A.8, zfp-1, zig-10

Set: P-body (GO:0000932)
